Organism: Homo sapiens
Source: singleCellBase
Tissue: Ovary

Markers, PMID 32505346 (3):
S100B BCAN FABP7

Cell type: Glial cells, Ovary
Papers: Single-cell transcriptional profiling identifies a cluster of potential metastasis-associated UBE2C+ cells in immature ovarian teratoma
